# SIX5_H1-hESC_hg19_2

Organism: Homo sapiens
Source: Harmonizome dataset ENCODE Transcription Factor Binding Site Profiles
Set type: transcription factor binding site profile
Association: gene-transcription factor binding site profile associations by binding of transcription factor near transcription start site of gene in cell line
Measurement: transcription factor DNA-binding by ChIP-seq

Genes (1266):
PSMD10, C11orf58, CLP1, LHPP, VIPAS39, AIRIM, ZNF584, BDH2, NFATC2IP, GPR108, CNPY4, RRM1, SUGP1, ADAT3, TMOD3, DRC7, LOC100507462, ZNF260, SNORD96A, SLC37A3, AAK1, FAM78A, RRAS, ORMDL3, PSMB4,
LETM1, CCDC124, SERTAD3, DNAJC12, SLX4IP, PABPC1, EIF2S2, TOE1, FBXL19, SERPINI1, SMARCAL1, ZNF229, PRCC, PRRG2, DBP, USP35, EIF1B, CCDC117, C17orf58, PANK4, NMT1, ZNF875, SNORD12C, RPIA, PPP1R13L,
PPP1R12B, EDEM2, RPL7, STK40, UCHL1, FARSA, MIR3652, ZNF134, M6PR, MIR613, ZNF790, SF3B5, LTA4H, PPP1R12C, UBE2V1, NTHL1, SNORD20, SCAF1, ZNF169, POC1A, ARHGAP44, ZNF549, MTRF1, FTO, FHIT,
UBR2, PEX26, ZSCAN22, MEPCE, WDR87, KLHL28, NEDD8-MDP1, ZNF354B, CHCHD4, TAF15, DPM2, ACTG1, GAPVD1, RDH10, LOC644656, STK25, MARS1, EMG1, CCDC18, UBAC1, ZCCHC7, UQCRC2, TOMM40L, NKIRAS1, MED15,
FAM53C, ZNF32, EXOC4, ZNF354A, LRSAM1, SWT1, SHMT2, ZNF146, ZMAT5, NUDCD1, ZNF418, DDX23, TBC1D17, AIDA, SZRD1, ANKRD13A, ACP2, ARID5A, RPL18A, MIR22HG, CAPN10, INO80E, TRAPPC13, SYNGR4, JOSD2,
BBIP1, CEP97, TMSB10, UBXN4, EXOSC1, ELMOD3, SYMPK, RETSAT, SRSF2, RBBP9, GGPS1, CACNA1F, STRBP, RCAN1, PELI1, TRMT10B, HSP90B1, ZNF284, FBXO48, ZNF547, WDPCP, TMEM258, EML6, PLEKHA1, MALAT1,
ZNF300, C19orf81, GAB1, PHB2, LRTOMT, PAGR1, ZNF84, BACE1, ABL1, BOD1, MAP2K6, TRPC4AP, POLK, INO80B, TM9SF4, MEN1, FBF1, TOGARAM1, INO80B-WBP1, ZFYVE28, ALKBH4, ECH1, ZBTB7A, MAP3K10, BORCS7,
CHMP4B, CBR4, GNB2, ATG4C, HSD11B1L, TRIM23, ZNF614, ZNF286A, METTL14, ELP6, MIR636, GINS3, CAND1, ALG14, UBE2H, ZNF782, RPL6, ZNF530, UFSP2, ING3, N4BP2L2, AMT, RBM41, ZNF548, APBA3,
BROX, MPI, AFG1L, STK35, FAM131A, HIPK1, RPLP2, RPLP1, FAM234B, ZNF667, MEX3A, PRKN, VRK3, INVS, SNORD38A, CFDP1, WBP2, ATP6V1G2, CEP57L1, CDC26, TMTC3, ZNF570, C6orf62, MED24, ARSK,
EMC7, TRAPPC2B, SLC38A7, CWC22, SLC25A27, ZNF223, HACE1, SLC35E2A, LOC100133315, PSMB5, PUS3, CSTF2T, HIGD2A, KAT7, RPS11, BRME1, ZUP1, PRDX2, CDK19, GSK3A, ZNF749, CCDC174, FAM185A, PHACTR4, CALCOCO2,
SIRT2, ACADVL, AKT1S1, WBP1L, GPX8, PLPP7, AURKAIP1, GEMIN6, OPHN1, PCM1, LGMN, SYDE1, MKKS, RPS13, SSR2, METTL17, POLR2E, CFAP95, ATP5PO, EMSY, GMPPA, RPS6, ZNF277, EHD3, UNK,
KLHL24, TXLNGY, TOR1AIP1, RPL15, PTDSS2, LINC01011, NFKBIB, ERAL1, TRIM16, USP31, TPGS1, DLG4, CALR, RPL41, ZNF358, CLDND1, TFEB, NOP16, RAD51, KAT2A, RNF220, ZNF586, FBXW11, SNX17, ERP44,
HIRIP3, ZNF567, LMBRD2, FLCN, BTRC, ODAD3, ZFC3H1, DOCK4, PASK, MFSD11, SNORD60, CTF1, RPS6KB2, RPP30, IPO8, ZBED6, TARDBP, ZNF112, ZNF566, MUTYH, MIR3687-1, HAUS6, SREK1IP1, GRK4, INCENP,
OGA, CDC40, PFN1, ZNF331, ZNF850, RPS27A, ZNF343, PRR14, FAM168A, ZNF37A, ATP6V0B, TULP2, SNORD15B, SNORD15A, SLC25A53, LMAN2, ZBTB11, ZNF805, PPCDC, ADCK1, CHM, ZNF649, MIR4781, LOC100507250, KRR1,
ZNF37BP, SAMD13, MRPL32, KATNB1, SESN1, VPS35L, ARMH3, PGK1, CCDC146, C19orf44, HIKESHI, CPSF2, CRK, ZNF304, GRAMD2A, CRYZL1, ZDHHC16, GTPBP2, ZNF814, ACTR1A, FLJ33581, AHCYL2, CERT1, CTU1, RPS7,
GATB, ZDHHC14, PSMC5, AAMP, ZRANB3, NTAN1, LINC00652, ASXL1, RPP40, LUC7L, ZNF484, NELFA, NOP14, RPS24, UQCRH, MON1A, HDAC8, NUTF2, MIR3656, CREBL2, LOC100505715, PCLO, DSTYK, MRPL50, TMEM186,
MMACHC, CRTC2, ACP6, PMM2, BCKDK, LOC100506713, ZNF416, MRPL46, ERI3, APLF, HSPA8, TMEM109, SNAPC3, U2AF1L4, CIAO3, KBTBD8, TMEM101, CSNK2A1, MRPL42, DQX1, ZNF585A, SYT5, PTOV1, UTP11, RAB5C,
ZNF74, MIR4647, DDX25, PRR19, TRAPPC3, TOR2A, TSC2, TMEM59, SESN2, KIAA0319L, ZNF717, ZNF606, ABI1, FASTKD1, MRPL54, PRORP, STRA13, TMEM143, MDH1, TMED10, LYSMD1, UBL3, MRPL11, SPEF1, DCP1A,
C8orf76, PHB1, RACK1, VKORC1, UBA1, ZNF302, FEN1, VMA22, LOC100287944, ARMC5, ZNF225, NCDN, BABAM1, CNOT6, TMED5, CNOT4, HTRA2, C1orf174, RPL37, MAD2L1BP, ZNF772, RANBP10, KMT2D, COPE, ADO,
CDCA3, CLHC1, ZFP91-CNTF, INTS9, USP48, ZNF2, SRRM2, WDCP, KRT8, PDE6D, RNASEH2C, UQCR10, TNPO2, KPTN, POLR1A, STARD10, LRGUK, XPO7, HEXIM2, HSPH1, DNAJB12, L3MBTL2, LIN37, DFFB, MITF,
IFT70A, ZNF45, FGD6, ZNF419, CDK8, SHPK, TRAF7, STRADB, CFL1, FGFR1, DPP9, PPP2R3C, PHF23, RPS26, PEMT, MIR4426, ZNF283, ZNF317, MIR611, ZNF573, CXXC1, RPL32, PAFAH2, ZFR, ZFYVE1,
ZC3H11A, LOC643387, ZNF624, STAU1, ZBTB8B, WNK1, C20orf96, ZNF837, HCFC1R1, SRCAP, ZNF350, SIPA1L3, PIGU, TMEM33, ZNF154, RAB8B, CLN3, BET1, ZNF436-AS1, TPX2, ATP5PF, TNFAIP1, LOC100270804, LMTK3, ZNF222,
CENPL, CPAP, COA3, WDR89, PROSER3, ZNF184, SNORA52, TARBP2, MRPS22, DCTN2, SNORD65, USP5, ZNF451, SNORA75, DNAJC28, C12orf43, LIN7B, DNAJA3, RAB1B, NOS3, MIR4461, MIR5047, SETMAR, GTF2I, SHLD1,
FBXL9P, TIMM13, RAB29, AP5S1, TMED9, ACAD8, SKIC3, MIR3064, CTNS, VPS41, FCSK, ABLIM2, ZNF224, LEMD2, RBL2, TOR1A, TMEM208, COPS5, PDCD10, CTDP1, SNW1, TIAL1, FBXO46, CDK5RAP2, VTI1B,
B3GALT4, RPS25, RNASEH2A, ZNF565, ADSS2, FTSJ3, VPS45, DEDD, MVB12A, DNAAF3, TTC33, SNHG12, MAP3K12, INPP5B, DNM2, ZNF24, CIZ1, ACLY, IZUMO1, CCDC150, DCAF17, RIDA, PRPF4, SNORD68, IMP4,
CNPY2, MRPL24, GABPA, LRRC41, VPS16, PEAK1, METTL8, BIVM, MIR3648-1, LOC728752, CEP104, SPC25, SIRT4, DDA1, ZNF500, RPL38, NAA38, RPL23A, SPECC1, ZSWIM8, ZNF862, NDUFB10, DCAF1, THG1L, SLC4A2,
PRKCI, ZNF460, RPGRIP1L, SNX16, RBM6, CEP162, WDR7, LAMTOR2, CALCOCO1, SNORD38B, ARMC1, CSDE1, RAB34, BSCL2, FTL, ZNF233, EIF5B, LINC00273, CARD8-AS1, RPL12, RNASEK-C17orf49, MEA1, EEF1A1, NPRL2, NEDD8,
SEC11C, NOP53, GID4, ZNF235, ZNF226, RACGAP1, PPRC1, EIF3B, NICN1, DAAM1, WASF1, RFX1, FSD1, RIC8B, RPL32P3, SCAMP3, PCED1A, ENKD1, ENY2, AKIRIN2, THYN1, IPPK, PNKD, MRPL19, RDH11,
FUZ, MAU2, TAF6, BIRC5, PSMA2, SLF2, PRPF31, CEP350, STX4, RPS15, FYCO1, SUFU, PRMT6, EXOSC4, HMBOX1, UBL7, ATP5MF, TSNAX-DISC1, SNAPIN, FOXA3, MIR4738, MTR, ZNF227, AUP1, TSSC4,
ZNF140, SNORD49A, BRMS1L, FBXL19-AS1, ZNF25, TMEM127, PPME1, EXOC6B, SHARPIN, VAPA, FBXO38, ARHGAP19, SNORD43, ZNF417, PPIL2, BUB1B, FAM222A, WDR81, ZNF552, SHKBP1, AP2M1, ZNF181, FANCG, BICD2, MRPS25,
ZNF688, UBQLN4, ZNF527, MORF4L1, DMAC1, CARF, GDAP1, IFTAP, TBX6, SMIM13, IFRD2, CLDN12, TPR, UCKL1, SNX1, ATP5MF-PTCD1, SLC25A19, SUCO, TMEM43, RANGAP1, MINDY4, ZNF449, ST3GAL2, PRIM1, C2CD3,
DNM1, CLEC16A, SLC38A9, ZW10, SCAMP4, CDON, C8orf44, WWOX, ARPP19, RPL8, FBXO9, ZNF155, ZSCAN20, ASXL2, STRIP1, OAZ1, ZCWPW1, HMG20A, WRNIP1, DESI2, KBTBD7, ZNF133, LMNB2, SKP2, HSBP1,
HSPA13, BOLA1, PTCD3, PSMC4, CDCA8, WASHC3, SLIRP-OT1, LMAN2L, APH1A, PSMD11, NFKBIL1, PPP6C, CDIPT, ZCCHC8, HNRNPA2B1, DNAJB13, ZNF628, SMG5, ZNF79, TTLL4, SNORD35B, MSL3, XPO6, SGF29, COMMD9,
PMS2P3, BCL2L12, SNORA44, ZNF689, ZNF200, IPO13, ATXN7L2, ZNF776, ZNF444, NFXL1, ZNF571, XPOT, RTTN, CEP170, PPP2R5B, GPT2, BCL6, UBA52, SNORD37, CA11, TRUB1, PHF12, ERH, ZNF589, ABCB8,
PTMA, C5orf58, ZNF582, WASF2, C19orf53, UBALD1, SLC29A2, TFAP4, GPKOW, LOC151174, SNORA7A, JARID2, MIGA1, RABAC1, ODR4, KCTD21, GPBP1L1, HACD2, RAD18, FNTB, RAB7A, AHCTF1, CLINT1, POMGNT2, CCDC28A,
ETFDH, LAG3, IFT20, WRAP73, JTB, LOC100128398, R3HCC1L, KNSTRN, BUB3, CLPB, DIMT1, PGBD4, GNG3, RAD23B, PSMD2, TOB2, SNORA16A, LCORL, WDFY2, TSNAX, KBTBD6, TMEM245, NUMA1, PAFAH1B3, CYB5D1,
DHX30, SCAND2P, LOC100379224, ZNF165, ADAT1, CMPK1, DCUN1D4, ZNF551, RAB30, SLC52A3, MIR638, TSACC, TUBB4B, WAPL, EXO1, TIMM22, PRKCSH, R3HDM1, TP53, SASH1, DUS3L, ZNF274, ZNF883, CHEK2, PGM2L1,
POLR1G, SLC7A5, ZNF234, RTEL1, CLPX, CPEB3, TXNDC9, ACBD5, TMEM69, ENOX2, MTTP, WDR59, ZNF337, AMN1, GUSBP11, NCOA3, CAPN15, CTIF, LRWD1, DPM3, DUSP29, CYB561D2, THRAP3, CDC45, DLST,
GUSB, VPS50, ATP5F1D, TFPT, SPAST, RSBN1, MZF1, ZNF132, OSCAR, SAP30, NR6A1, RPS3, AP2A1, CIAO2A, ZNF345, SYT3, ZNF691, SSR3, CCDC90B, ZNF189, TMEM79, UFD1, SNORD46, ZNF879, CARD8,
SALL4, IRF3, ING4, CHCHD6, CHCHD3, RTEL1-TNFRSF6B, KLHDC3, METTL26, DNM1L, VRK1, GLO1, ZFYVE19, DYNC2LI1, WDR12, TERF2, MOBP, LPXN, MYORG, DERL1, AHSA1, CEP290, CBX3, ARHGAP19-SLIT1, MICOS13, CCDC163,
PTBP1, ZNF143, RAB1A, NUDT3, MRPS11, IFT70B, TBC1D23, SNORD55, PLEKHB1, MACC1, ZNF219, TMEM102, SH3BP5L, SNORD72, ZFP37, CENPT, CNIH4, RCN3, SNORD139, MOCS1, TMEM161A, CCP110, CFAP61, C7orf25, CCDC25,
QTRT2, NCLN, CCDC191, ATPAF2, SMPD3, CYP39A1, FEM1A, VEZT, ZNF569, GFUS, C1orf159, SLC68A1, ELOC, RDH14, TRMT10A, CIAO1, HULC, DNAJC18, THOC6, CSRNP2, RPS23, ZNF546, ZFP1, METTL3, TRAK2,
ZNF473, GSPT1, YWHAG, POP1, SNORD42B, NDUFA3, UBAP2, IGSF9, ZNF554, NDC1, ZNF221, ZNF605, HSD17B4, ZNF26, ZFP91, ZNF324B, TTC41P, SNORD12B, ZFAS1, TCEANC2, ZNF587, C8orf44-SGK3, ZNF470, PSMD4, DGAT1,
TOR1AIP2, DFFA, MAX, CDK5, RALBP1, TUFM, PSMC3, PSENEN, RNF121, SMUG1, TBC1D31, PANK3, FUT2BP, SERBP1, MYBL1, BLOC1S5-TXNDC5, ZNF230, BORCS7-ASMT, ZNF485, DNMT1, MAMSTR, USF1, DYM, TMEM160, FIS1,
DYNC2I2, THAP1, CWC27, MAF1, ZNF568, RBL1, PPP1R7, NUP153, MED27, IFT74, UBXN8, FDPS, LSM10, MED11, AP2S1, BLOC1S5, ZNF599, TMEM11, SNORD95, RALGAPA2, CCT3, ITSN1, TRMT1L, NUDT13, THAP11,
DCAKD, RNASEK, ZNF829, IQGAP3, LOC554206, SNORD82, GMPR2, C16orf86, DDX49, CC2D2B, SNX27, PLAA, GALM, PRPF19, TRAPPC4, PHF13, COX7B, ABCF2, CHAC2, SLC39A9, CDC25A, UPF3B, TMEM115, AP2B1, GDE1,
NAPB, PRAF2, ZNF180, NR1H3, SEL1L, ZNF268, SUCLG1, MIR3124, ZFP14, SDCCAG8, ESCO2, ZNF286B, NUCB1, SCNM1, DPH2, KATNAL1, ACTB, ATG4A, IFT46, PACRG, SNORD1C, ZNF446, PNPLA6, LINC00235, ZNF420,
ARV1, FBXO15, CRADD, GPR137, RPL29, SLMAP, ABCC5, MARCHF5, THAP2, ATL3, MIF, C4orf46, TBC1D8B, GRWD1, TMEM94, ITPR1, DYNC1I2, POLR1B, MTMR8, SLC35E2B, NUP107, PA2G4, EDEM3, SHOC2, REXO2,
LCMT1, NOSIP, POGLUT2, ZNF815P, PPP4R3B, ZNF773, EIF2B4, IPO7, NDUFB1, ZNFX1, TSNAXIP1, CLPP, ZNF461, WDTC1, CCDC126, MTM1, CC2D1A, ENTREP3, MYLK-AS1, HSPB9, PSMB6, FTSJ1, TTC13, HBP1, COX7C,
SFXN5, TIMM21, ZNF774, ZNF17, DDX47, CCDC22, WRAP53, CNTD1, ZNF354C, ZC3H10, SF3B2, NUP205, BAD, PHLPP1, SLC35B4, VCPIP1, MGRN1, DARS2, HSCB, DNAJC17, RAB3C, ESPL1, TLE4, ZNF436, ZNF175,
CNOT1, RNF10, BANP, CALR3, DHX33, TTI2, ZNF211, ALKBH8, STXBP5, LRRC45, SMIM5, LARS1, ARID4B, KRT18, RAD51B, HSPB6
